Gene set: inner ear morphogenesis
Species: Homo sapiens
Database: Harmonizome dataset GO Biological Process Annotations 2023
Description: The process in which the anatomical structures of the inner ear are generated and organized. The inner ear is the structure in vertebrates that contains the organs of balance and hearing. It consists of soft hollow sensory structures (the membranous labyrinth) containing fluid (endolymph) surrounded by fluid (perilymph) and encased in a bony cavity (the bony labyrinth). It consists of two chambers, the sacculus and utriculus, from which arise the cochlea and semicircular canals respectively. (Gene Ontology, GO_0042472)
Link: http://amigo.geneontology.org/amigo/term/GO_0042472
Set type: biological process
Association: gene-biological process associations from curated gene annotations
Measurement: association by literature curation

Genes (26):
NEUROG1, SOBP, ZIC1, TBX1, FGFR2, DCANP1, HPN, USH1C, CHD7, TMIE, TTC39C, PAX8, SIX1, TBX18, PAX2, MYO6, MYO3B, MYO3A, SOX9, POU3F4, OTOP1, ATP6V1B1, EPHB2, TIFAB, TFAP2A,
HOXA1
